Organism: Mus musculus
Source: miEAA, miRTarBase mature

microRNAs (1):
- mmu-miR-136-5p

microRNA set: Hnrnpu
